Structure: hindbrain pia mater
Species: Mus musculus
Database: Alliance of Genome Resources curated wild-type expression
Identifier: EMAPA:17786
Parent terms: is a brain pia mater; part of hindbrain meninges
Aspect: anatomical structure

Genes expressed here (6):
- Nrg1 (neuregulin 1): (TS26, RNA in situ) PMID:9342050
- Sparc (secreted acidic cysteine rich glycoprotein): (TS21, immunohistochemistry) PMID:18366138
- Lamc1 (laminin, gamma 1): (TS25, immunohistochemistry) PMID:22222602; (TS26, immunohistochemistry) PMID:22222602; 2 more
- Yap1 (yes-associated protein 1): (TS24, immunohistochemistry) PMID:31586559
- Vtn (vitronectin): (TS23, RNA in situ) PMID:7544171
- Lamc3 (laminin gamma 3): (TS26, immunohistochemistry) PMID:22222602; (TS21, immunohistochemistry) PMID:22222602; 2 more
